# Lymphoma, Non-Hodgkin

Organism: Homo sapiens
Source: miEAA, HMDD precursor

microRNAs (17):
- hsa-let-7a-5p
- hsa-mir-148b
- hsa-mir-155
- hsa-mir-17
- hsa-mir-18a
- hsa-mir-19a
- hsa-mir-19b-1
- hsa-mir-20a
- hsa-mir-21
- hsa-mir-223
- hsa-mir-26b
- hsa-mir-29a
- hsa-mir-29c
- hsa-mir-374b
- hsa-mir-502
- hsa-mir-520a
- hsa-mir-92a-1
